Organism: Drosophila melanogaster
Source: Alliance of Genome Resources curated wild-type expression

Genes expressed here (1):
- Kr (Kruppel): (embryonic stage 15, immunohistochemistry) PMID:10610031; (embryonic stage 14, immunohistochemistry) PMID:10610031

Structure: muscle cell of mesothoracic lateral transverse muscle 2
Any muscle cell (FBbt:00005074) that is part of some mesothoracic lateral transverse muscle 2 (FBbt:00058373).
Identifier: FBbt:00000542
Synonyms: muscle cell of mesothoracic pleural external transverse muscle 2; T2 LT2 cell; T2 pet2 cell
Parent terms: is a mesothoracic lateral transverse muscle cell; is a muscle cell of lateral transverse muscle 2; part of mesothoracic lateral transverse muscle 2
